# pyrimidine-containing compound transmembrane transport (GO:0072531)

Organism: Homo sapiens
Source: miEAA, GO Annotations indirect mature

microRNAs (204):
hsa-miR-1-3p, hsa-miR-103a-3p, hsa-miR-106a-3p, hsa-miR-106a-5p, hsa-miR-106b-5p, hsa-miR-107, hsa-miR-1185-1-3p, hsa-miR-1185-2-3p, hsa-miR-1193, hsa-miR-122-3p, hsa-miR-1224-3p, hsa-miR-1225-5p, hsa-miR-124-3p, hsa-miR-1244, hsa-miR-1245b-3p, hsa-miR-1249-5p, hsa-miR-1251-3p, hsa-miR-1261, hsa-miR-127-3p, hsa-miR-1277-5p, hsa-miR-1281, hsa-miR-1301-3p, hsa-miR-1321, hsa-miR-1324, hsa-miR-149-3p,
hsa-miR-15a-5p, hsa-miR-15b-5p, hsa-miR-16-5p, hsa-miR-17-5p, hsa-miR-1827, hsa-miR-185-5p, hsa-miR-186-5p, hsa-miR-1910-3p, hsa-miR-1910-5p, hsa-miR-195-5p, hsa-miR-196a-3p, hsa-miR-1976, hsa-miR-202-5p, hsa-miR-208a-5p, hsa-miR-208b-5p, hsa-miR-20a-5p, hsa-miR-20b-5p, hsa-miR-215-3p, hsa-miR-2467-3p, hsa-miR-2682-5p, hsa-miR-26b-5p, hsa-miR-29a-3p, hsa-miR-29b-3p, hsa-miR-29c-3p, hsa-miR-302a-3p,
hsa-miR-302b-3p, hsa-miR-302c-3p, hsa-miR-302d-3p, hsa-miR-302e, hsa-miR-3065-3p, hsa-miR-3121-5p, hsa-miR-3130-3p, hsa-miR-3133, hsa-miR-3150b-3p, hsa-miR-3166, hsa-miR-3194-5p, hsa-miR-328-5p, hsa-miR-34b-5p, hsa-miR-3612, hsa-miR-3663-5p, hsa-miR-3671, hsa-miR-3682-5p, hsa-miR-3688-3p, hsa-miR-3688-5p, hsa-miR-3714, hsa-miR-371a-5p, hsa-miR-371b-5p, hsa-miR-372-3p, hsa-miR-372-5p, hsa-miR-373-3p,
hsa-miR-373-5p, hsa-miR-378a-5p, hsa-miR-421, hsa-miR-424-5p, hsa-miR-4253, hsa-miR-4270, hsa-miR-4275, hsa-miR-4279, hsa-miR-4281, hsa-miR-4306, hsa-miR-432-3p, hsa-miR-433-3p, hsa-miR-4441, hsa-miR-4449, hsa-miR-4450, hsa-miR-4470, hsa-miR-4481, hsa-miR-4485-5p, hsa-miR-449c-5p, hsa-miR-4506, hsa-miR-450b-5p, hsa-miR-4510, hsa-miR-4514, hsa-miR-4524b-3p, hsa-miR-4644,
hsa-miR-4667-3p, hsa-miR-4688, hsa-miR-4692, hsa-miR-4693-3p, hsa-miR-4695-5p, hsa-miR-4703-3p, hsa-miR-4705, hsa-miR-4709-5p, hsa-miR-4719, hsa-miR-4722-3p, hsa-miR-4722-5p, hsa-miR-4728-5p, hsa-miR-4731-3p, hsa-miR-4731-5p, hsa-miR-4739, hsa-miR-4743-3p, hsa-miR-4745-5p, hsa-miR-4756-5p, hsa-miR-4773, hsa-miR-4784, hsa-miR-4789-5p, hsa-miR-4790-3p, hsa-miR-4793-3p, hsa-miR-4801, hsa-miR-4802-3p,
hsa-miR-486-3p, hsa-miR-490-5p, hsa-miR-497-3p, hsa-miR-497-5p, hsa-miR-503-3p, hsa-miR-5047, hsa-miR-5089-5p, hsa-miR-512-3p, hsa-miR-5197-5p, hsa-miR-519d-3p, hsa-miR-520a-3p, hsa-miR-520b-3p, hsa-miR-520c-3p, hsa-miR-520d-3p, hsa-miR-520e-3p, hsa-miR-520g-3p, hsa-miR-520h, hsa-miR-526b-3p, hsa-miR-544a, hsa-miR-545-3p, hsa-miR-548aa, hsa-miR-548ac, hsa-miR-548an, hsa-miR-548ap-3p, hsa-miR-548as-3p,
hsa-miR-548bb-3p, hsa-miR-548d-3p, hsa-miR-548h-3p, hsa-miR-548t-3p, hsa-miR-548z, hsa-miR-5589-5p, hsa-miR-5683, hsa-miR-6077, hsa-miR-6127, hsa-miR-6129, hsa-miR-6130, hsa-miR-6131, hsa-miR-6133, hsa-miR-616-5p, hsa-miR-619-5p, hsa-miR-640, hsa-miR-650, hsa-miR-6506-5p, hsa-miR-6511a-5p, hsa-miR-6516-5p, hsa-miR-6721-5p, hsa-miR-6727-3p, hsa-miR-6743-5p, hsa-miR-6747-3p, hsa-miR-6754-5p,
hsa-miR-6758-5p, hsa-miR-676-3p, hsa-miR-6773-3p, hsa-miR-6778-3p, hsa-miR-6782-3p, hsa-miR-6785-5p, hsa-miR-6790-3p, hsa-miR-6797-5p, hsa-miR-6807-5p, hsa-miR-6808-5p, hsa-miR-6821-3p, hsa-miR-6838-5p, hsa-miR-6843-3p, hsa-miR-6848-3p, hsa-miR-6849-3p, hsa-miR-6856-5p, hsa-miR-6857-5p, hsa-miR-6862-5p, hsa-miR-6883-5p, hsa-miR-6888-3p, hsa-miR-6893-5p, hsa-miR-7-5p, hsa-miR-7106-5p, hsa-miR-7156-3p, hsa-miR-765,
hsa-miR-767-5p, hsa-miR-7845-5p, hsa-miR-93-5p, hsa-miR-940
